Organism: Homo sapiens
Source: Enrichr library BioPlex 2017
Set type: proteins that physically interact with the named protein or belong to its complex
Resource: http://bioplex.hms.harvard.edu/

Genes (19):
- TBC1D9B (TBC1 domain family member 9B)
- SFXN5 (sideroflexin 5)
- TCAF2 (TRPM8 channel associated factor 2)
- SLC25A24 (solute carrier family 25 member 24)
- TUBA4A (tubulin alpha 4a)
- PDXDC1 (pyridoxal dependent decarboxylase domain containing 1)
- CAND2 (cullin associated and neddylation dissociated 2 (putative))
- SLC25A23 (solute carrier family 25 member 23)
- POU2F2 (POU class 2 homeobox 2)
- METAP2 (methionyl aminopeptidase 2)
- KNTC1 (kinetochore associated 1)
- XPO7 (exportin 7)
- TUBB3 (tubulin beta 3 class III)
- MTX1 (metaxin 1)
- MTFP1 (mitochondrial fission process 1)
- RRN3 (RNA polymerase I transcription factor RRN3)
- BRAT1 (BRCA1 associated ATM activator 1)
- TNPO2 (transportin 2)
- ACAD10 (acyl-CoA dehydrogenase family member 10)

Set: TMEM108
